Organism: Homo sapiens
Source: GenCC gene-disease validity submissions

Genes (1):
- PIEZO1 (piezo type mechanosensitive ion channel component 1 (Er blood group)): strong (autosomal recessive, Labcorp Genetics (formerly Invitae)) PMID:26333996; strong (autosomal recessive, Laboratory for Molecular Medicine); strong (autosomal recessive, G2P) PMID:26333996 PMID:26387913; supportive (autosomal recessive, Orphanet) PMID:26333996 PMID:33227434

Disease: lymphatic malformation 6
Identifier: MONDO:0014797
